# Abnormal Thoracic Vertebrae Morphology MP:0003047

Organism: Mus musculus
Source: Enrichr library MGI Mammalian Phenotype Level 4 2024
Set type: genes associated with a phenotype
Resource: http://www.informatics.jax.org/

Genes (42):
- Axin1 (axin 1)
- Bmp5 (bone morphogenetic protein 5)
- Chrd (chordin)
- Dchs1 (dachsous cadherin related 1)
- Dll3 (delta like canonical Notch ligand 3)
- Dmrt2 (doublesex and mab-3 related transcription factor 2)
- Dvl2 (dishevelled segment polarity protein 2)
- Fat4 (FAT atypical cadherin 4)
- Fgfr1 (fibroblast growth factor receptor 1)
- Fgfr3 (fibroblast growth factor receptor 3)
- Fshr (follicle stimulating hormone receptor)
- Hells (helicase, lymphoid specific)
- Hoxb5 (homeobox B5)
- Hoxb6 (homeobox B6)
- Hoxc4 (homeobox C4)
- Hoxc8 (homeobox C8)
- Hoxc9 (homeobox C9)
- Lfng (LFNG O-fucosylpeptide 3-beta-N-acetylglucosaminyltransferase)
- Lmnb1 (lamin B1)
- Ltbp3 (latent transforming growth factor beta binding protein 3)
- Mesp2 (mesoderm posterior 2)
- Mllt3 (myeloid/lymphoid or mixed-lineage leukemia; translocated to, 3)
- Nacc1 (nucleus accumbens associated 1, BEN and BTB (POZ) domain containing)
- Ndrg2 (N-myc downstream regulated gene 2)
- Nkx3-2 (NK3 homeobox 2)
- Pax1 (paired box 1)
- Pdgfra (platelet derived growth factor receptor, alpha polypeptide)
- Prrx1 (paired related homeobox 1)
- Ptk7 (PTK7 protein tyrosine kinase 7)
- Rai1 (retinoic acid induced 1)
- Ror2 (receptor tyrosine kinase-like orphan receptor 2)
- Scube3 (signal peptide, CUB domain, EGF-like 3)
- Smarcad1 (SNF2 related chromatin remodeling ATPase with DExD box 1)
- Sumf1 (sulfatase modifying factor 1)
- Tbx15 (T-box 15)
- Tbx18 (T-box18)
- Tbx6 (T-box 6)
- Tnf (tumor necrosis factor)
- Twsg1 (twisted gastrulation BMP signaling modulator 1)
- Wbp11 (WW domain binding protein 11)
- Wnt3a (WNT family member 3A)
- Zmpste24 (zinc metallopeptidase, STE24)
